GO term: protein retention in ER lumen
Species: Aspergillus nidulans FGSC A4
Database: Gene Ontology annotations
Description: The retention in the endoplasmic reticulum (ER) lumen of soluble resident proteins. Sorting receptors retrieve proteins with ER localization signals, such as KDEL and HDEL sequences or some transmembrane domains, that have escaped to the cis-Golgi network and return them to the ER. Abnormally folded proteins and unassembled subunits are also selectively retained in the ER.
Identifier: GO:0006621
Parent terms: is a maintenance of protein localization in endoplasmic reticulum
Aspect: biological process
Evidence codes: IBA biological aspect of ancestor; IEA electronic annotation

Genes annotated directly (6):
- ANIA_01154 (emp24/gp25L/p24 family protein): involved in, IBA; IEA
- ANIA_04528 (ER lumen protein-retaining receptor): involved in, IBA; IEA
- ANIA_05915 (protein retrieval receptor): involved in, IBA
- ANIA_08194 (emp24/gp25L/p24 family protein): involved in, IBA
- ANIA_11226 (uncharacterized protein): involved in, IBA; IEA
- yos9: involved in, IBA
